insulin-like growth factor I binding
Gallus gallus, Gene Ontology annotations

Binding to insulin-like growth factor I.

Identifier: GO:0031994
Synonyms: IGF-I binding
Parent terms: is a insulin-like growth factor binding
Aspect: molecular function
Evidence codes: IBA biological aspect of ancestor; IEA electronic annotation; ISS sequence or structural similarity

Genes annotated directly (9):
- A0A8V0XYB6: enables, IBA; IEA
- IGF1R (insulin like growth factor 1 receptor): enables, IEA
- IGFBP2 (insulin like growth factor binding protein 2): enables, IBA; IEA; ISS
- IGFBP4 (insulin like growth factor binding protein 4): enables, IBA
- IGFBP5 (insulin like growth factor binding protein 5): enables, IBA; IEA
- INSR (insulin receptor): enables, IEA
- ITGA6 (integrin subunit alpha 6): enables, IEA; ISS
- ITGAV (integrin subunit alpha V): contributes to, IEA
- ITGB3 (integrin subunit beta 3): contributes to, IEA
